SnRNA Metabolic Process (GO:0016073)
Homo sapiens, Enrichr library GO Biological Process 2026

Set type: genes annotated to a Gene Ontology biological process
Resource: http://www.geneontology.org/

Genes (27):
INTS12 MTREX ZCCHC8 SNAPC2 RPAP2 INTS11 INTS7 INTS13 INTS4 PPP2CA INTS3 RBM7 USPL1 FTO INTS8 TUT1 INTS14 INTS10 INTS5 INTS6 MEPCE INTS9 PPP2R1A INTS2 INTS1
INTS15 SNAPC3
